Organism: Homo sapiens
Source: Enrichr library Rummagene transcription factors
Set type: gene sets mined from supplementary tables of open-access papers
Resource: https://rummagene.com/

Genes (46):
AAAS, ACO2, ALDOB, ANP32E, ATP6V1F, BMP1, BMP2, BTG2, CDKN2C, CFLAR, CHN2, CTSE, EIF4A1, ELOVL6, GAPDHS, GJA5, GLDC, GMCL1, GMCL2, GUCY1A1, H2AX, HSD17B6, INCENP, IRF1, LEPR,
LPIN2, MDH2, MST1, MST1L, MXD1, NR2E3, NR3C2, OLR1, PARP14, PLEKHS1, PTPN21, RPS3, SFN, SLC1A4, SLC22A5, SLC27A2, SOCS1, STOM, TSC1, TSPAN13, ZBTB16

Set: PMC6042247-NIHMS966841-supplement-Sup Table 2.xlsx-Gene Sets-PAX6 PAX6
Study: PMC6042247
